Set: PMC6547541-13059 2019 1713 MOESM2 ESM.xlsx-PageRank DN-Unnamed 29
Species: Homo sapiens
Database: Enrichr library Rummagene signatures
Study: PMC6547541
Set type: gene sets mined from supplementary tables of open-access papers
Resource: https://rummagene.com/

Labelled down (237):
ZBTB3, ZNF513, S1PR1, ETS1, MRTFA, MNAT1, SSB, E2F1, NUP85, HMGA1, SRPK1, RUVBL2, ZFHX3, CRY2, SMARCD1, PSMB10, CCNH, PCK1, MTA1, ZNF362, ONECUT1, VARS2, DAXX, SUPT5H, HNRNPR,
CILK1, GTF2H4, LGR4, HNRNPA0, TGIF2, OVOL1, RAB27A, RGS2, IGF2, YAP1, GMCL1, ERCC3, GREM2, ZNF213, TNFSF13, WWC1, TP53INP1, OTUD7B, PRKDC, JUN, PRKCSH, HGS, RAF1, MAML1, MTA2,
LMNA, MECP2, HMGXB3, PDPK1, ZFP36, POLD1, SATB1, CHEK2, SMARCD3, SEC16B, TRIM62, GMEB2, LBH, SLC9A1, IRAK1, EEF2, USP21, MED1, NFKBIL1, ILK, NFXL1, ZNF524, SMO, ORC1, SNRPA,
HMG20B, RHOG, CDK9, VTN, PARP10, TCEA3, TCF3, EIF2AK3, TRADD, NEDD4L, MED25, MLLT1, TAF11, F2, PINK1, GMCL2, PDPK2P, EIF4G1, NPNT, PIWIL2, HCFC1, ZNF629, RALY, INPPL1, MKKS,
HNRNPUL1, HOXB2, RBPJ, LSM14A, RBM14, LTF, SNAPC5, TOB2, DNM2, LEPR, MNX1, DDX6, RPL39, TRIB2, TNIP2, PBX1, RPLP0, EEFSEC, SCRT2, EIF5, OTX1, FLII, PTPA, RBX1, ZNF710,
TFE3, SETD7, NR2F6, ZBTB45, SNRNP70, PYHIN1, SETD1B, F2RL1, HINT1, MET, TNFRSF1B, CTNND1, TET2, MACROH2A2, MIF4GD, NR5A2, RB1CC1, RLIM, NFKBIB, SMAD1, SRCAP, POLDIP3, MED10, RPLP0P6, NKX6-1,
P2RY1, PROX1, PFDN1, ZNF768, HES6, TFAM, ZBTB7A, SFPQ, HIF1A, POFUT1, FZD5, TRIM8, KDM5C, SMAD6, TSKU, TARS2, PAWR, PIM1, PIR, TRIM11, FGF10, USP16, SPRED2, IRF7, OLIG1,
MAP2K3, TAF6, IREB2, RNF25, TADA3, MORF4L1, UBAP2, NFIA, RNF40, SOX8, F12, PTPN22, PKIG, NAA60, IRF6, SCYL1, MEGF8, NCOA2, FKBP8, RBM39, EGFR, TRIM38, NOS1, HSF1, MED22,
RBM14-RBM4, ITGA6, PTK2B, TARBP2, PRKD2, RPL9, SF3B4, KANK2, TOP1, SORBS3, SMARCB1, G6PC1, KDM6A, DAPK3, CHMP1A, GSPT1, THRAP3, POU2AF1, NR2F2, ZBTB16, MICAL2, GTF2IRD1, MNDA, TAF15, SMARCA2,
SAV1, TEAD4, ESR1, SIX3, STAT1, PLA2G10, ERP29, MAP3K5, NFYC, KAT5, EP300, TAF8
